clathrin-coated endocytic vesicle
Danio rerio, Gene Ontology annotations

A clathrin-coated, membrane-bounded intracellular vesicle formed by invagination of the plasma membrane around an extracellular substance.

Identifier: GO:0045334
Parent terms: is a clathrin-coated vesicle; is a endocytic vesicle
Child terms with annotated genes: clathrin-coated endocytic vesicle membrane (5)
Aspect: cellular component
Evidence codes: IBA biological aspect of ancestor; ISS sequence or structural similarity

Genes annotated directly (2):
- lmbrd1 (LMBR1 domain containing 1): part of, ISS
- inpp5f (inositol polyphosphate-5-phosphatase F): is active in, IBA | located in, ISS

Further genes annotated to more specific terms (5):
ap2m1a, ap2m1b, slc18a3a, slc18a3b, ap2a1
